Organism: Homo sapiens
Source: Enrichr library Rummagene kinases
Set type: gene sets mined from supplementary tables of open-access papers
Resource: https://rummagene.com/

Genes (61):
ACTB ADCY2 ADCY6 ADCY7 AKT1 AKT2 ARHGEF12 COL1A1 F2 F2R FCGR2A FGA FGB FGG GNA13 GNAI1 GUCY1A2 ITGA2 ITGA2B ITGB1 ITPR1 ITPR2 ITPR3 LYN MAPK1
MAPK11 MAPK13 MAPK14 MYLK NOS3 ORAI1 P2RY12 PIK3CD PIK3CG PLA2G4A PLA2G4C PLCB1 PLCB3 PLCG2 PPP1CA PPP1CB PPP1CC PRKACA PRKCI PRKCZ RAP1A RAP1B RAP1BL RASGRP1 RASGRP2
RHOA ROCK1 ROCK2 SNAP23 SRC STIM1 SYK TBXA2R TLN2 VAMP8 VASP

Set: PMC7657020-mmc5.xlsx-Platelet activation-MAPK3 MAPK3
Study: PMC7657020
